GO term: histone deacetylase activity, hydrolytic mechanism
Species: Xenopus laevis
Database: Gene Ontology annotations
Description: Catalysis of the reaction: H2O + N6-acetyl-L-lysyl-[histone] = acetate + L-lysyl-[histone].
Identifier: GO:0141221
Synonyms: histone deacetylase activity, NAD-independent
Parent terms: is a histone deacetylase activity; is a hydrolase activity, acting on carbon-nitrogen (but not peptide) bonds, in linear amides
Aspect: molecular function
Evidence codes: IEA electronic annotation

Genes annotated directly: enables, IEA (15):
- hdac4.S (histone deacetylase 4 S homeolog)
- hdac7.L (histone deacetylase 7 L homeolog)
- hdac1.L (histone deacetylase 1 L homeolog)
- hdac9.S (histone deacetylase 9 S homeolog)
- hdac2.S (histone deacetylase 2 S homeolog)
- hdac4.L (histone deacetylase 4 L homeolog)
- hdac9.L (histone deacetylase 9 L homeolog)
- hdac6.L (histone deacetylase 6 L homeolog)
- hdac5.S (histone deacetylase 5 S homeolog)
- hdac7.S (histone deacetylase 7 S homeolog)
- hdac1.S (histone deacetylase 1 S homeolog)
- hdac2.L (histone deacetylase 2 L homeolog)
- hdac8.L (histone deacetylase 8 L homeolog)
- hdac3.S (histone deacetylase 3 S homeolog)
- hdac5.L (histone deacetylase 5 L homeolog)
